Organism: Mus musculus
Source: Alliance of Genome Resources disease annotations
Evidence codes: IEA electronic annotation

Associated genes (2):
- Hycc1 (hyccin PI4KA lipid kinase complex subunit 1): implicated via orthology, IEA based on HYCC1 (Hsa), Hyccin (Dme)
- Hycc2 (hyccin PI4KA lipid kinase complex subunit 2): implicated via orthology, IEA based on Hyccin (Dme)

Disease: hypomyelinating leukodystrophy 5
A hypomyelinating leukodystrophy characterized by autosomal recessive inheritance of congenital cataract, progressive neurologic impairment, and diffuse myelin deficiency that has material basis in homozygous mutation in the FAM126A gene on chromosome 7p15.
Identifier: DOID:0060793
Synonyms: HLD5; HYCC1-RELATED CONDITION; hypomyelination and congenital cataract; hypomyelination and congenital cataract: HCC; hypomyelination-congenital cataract syndrome
Parent terms: is a autosomal recessive disease; is a hypomyelinating leukodystrophy; is a cataract
